GO term: phosphotransferase activity, phosphate group as acceptor
Species: Arabidopsis thaliana
Database: Gene Ontology annotations
Description: Catalysis of the transfer of a phosphorus-containing group from one compound (donor) to a phosphate group (acceptor).
Identifier: GO:0016776
Parent terms: is a transferase activity, transferring phosphorus-containing groups
Child terms with annotated genes: inositol hexakisphosphate kinase activity (2); diphosphoinositol pentakisphosphate kinase activity (2); nucleoside diphosphate kinase activity (6); phosphomevalonate kinase activity (1); phosphomethylpyrimidine kinase activity (1); deoxynucleoside phosphate kinase activity, ATP as phosphate donor (4); nucleoside monophosphate kinase activity (17); isopentenyl phosphate kinase activity (1); phytyl-P kinase activity (1)
Aspect: molecular function
Evidence codes: IEA electronic annotation

Genes annotated directly: enables, IEA (11):
ADK, ADK1, AMK2, AT2G39270, AT3G60180, AT4G25280, AT5G35170, AT5G50370, PYR6, RP1, RP2

Further genes annotated to more specific terms (21):
NDPK3, AT3G10030, AT3G60961, AT1G78620, AT1G31910, AAK6, AT3G06200, TH1, AT3G01820, AT3G18680, NDPK1, AT1G26640, AT5G15070, AT1G17410, AT4G23900, AGK2, AT3G01310, AT4G23895, NDPK2, ZEU1, GK-1
